Organism: Homo sapiens
Source: miEAA, miRTarBase mature

microRNAs (34):
- hsa-miR-103a-3p
- hsa-miR-107
- hsa-miR-1324
- hsa-miR-1827
- hsa-miR-186-5p
- hsa-miR-2392
- hsa-miR-26b-5p
- hsa-miR-30a-5p
- hsa-miR-30b-5p
- hsa-miR-30c-5p
- hsa-miR-30d-5p
- hsa-miR-30e-5p
- hsa-miR-32-5p
- hsa-miR-3612
- hsa-miR-3614-5p
- hsa-miR-3672
- hsa-miR-3688-3p
- hsa-miR-3978
- hsa-miR-4293
- hsa-miR-4443
- hsa-miR-4524b-3p
- hsa-miR-4786-5p
- hsa-miR-4796-3p
- hsa-miR-4802-3p
- hsa-miR-650
- hsa-miR-6500-3p
- hsa-miR-6746-5p
- hsa-miR-6771-5p
- hsa-miR-6849-3p
- hsa-miR-6864-3p
- hsa-miR-769-5p
- hsa-miR-7847-3p
- hsa-miR-92a-3p
- hsa-miR-92b-3p

microRNA set: JOSD1
